Organism: Homo sapiens
Source: Enrichr library ENCODE TF ChIP-seq 2015
Set type: target genes near binding peaks of a transcription factor in ChIP experiments
Resource: http://genome.ucsc.edu/ENCODE/downloads.html

Genes (2000):
LOC284385, GYPA, RFC3, CAMTA2, GNL2, DDX27, ZNF549, ERLIN2, PFDN5, PRPF31, RAD51B, TFRC, RPS21, RBM22, DNAJC30, ESCO1, ZNF846, SAMSN1, FLJ40852, IFITM2, DNAH14, PDCD7, BTN2A2, LOC731275, CFAP210,
LOC100499177, ARMCX6, STIL, RHAG, PHOSPHO2, RNU12, IFITM1, SIRT2, GTPBP4, LOC100287765, RAB8A, STMP1, RPL36A, DDX19B, TSNAX, FAM234A, UPF3B, CLPB, ZMYND8, GALK2, TMEM79, AMN1, MALSU1, ZNF43, MIMS1,
SINHCAF, VPS18, LOC648691, IGF1, TRMT1L, NDUFAB1, IK, CDNF, SUGT1P1, RPL22, DNAJC12, RBM39, DMAC1, MON2, IFT172, LOC100128164, SNHG3, DPP3, PSMA3-AS1, SAGE1, H2BC9, SSR2, SLAMF9, WDR70, POLDIP2,
NSMCE3, SPICE1, TIMM17A, POLR2J4, VGF, ECM1, APOBEC3C, LIN37, ZNF17, ANKS3, HLA-E, ZNF708, CASC3, SNX1, NDUFV1, SYCE2, BNIP2, EIF4EBP3, AQP10, TAF2, IFT43, GLTP, DNAJC25, TXNL1, KIAA1143,
OXSM, ABCA11P, CEP152, PTDSS2, GMFG, DCP1A, SUPT5H, GCC1, DCUN1D5, SART3, NMD3, LOC100131067, HJV, POLR2K, ZNF443, R3HCC1L, AKT1S1, INPP5B, LOC728024, DCAF4L2, PLEKHM1P1, PAQR3, DYNLT2B, SCFD1, ZNF410,
GCC2, TFAP4, EIF4A1, COA5, MINDY1, KLHL24, PIGW, LOC100133091, VPS41, PPAN, THOC1, LOC100133957, LOC285456, NOP10, DTYMK, FKBP2, GIN1, SCFD2, NDUFA13, CEP43, XPR1, PDK3, MAGEA12, ADAT1, TIPARP,
CLDND1, THADA, SRFBP1, TECR, IDI1, PDSS2, TXNDC16, RAB5C, MPI, ARL16, HIGD2B, ZNF622, PHACTR4, GUSB, UAP1, NOC2L, TMEM9B, OXA1L, TSHZ1, FYB1, LRIF1, YTHDC1, ZCCHC9, ANKRD27, LENG8,
GRPEL2, MIR4435-1, NEU1, FAAP24, DMTF1, RNF125, EIF2B3, CENPW, ZNF484, COPB2, CKS1B, ZNF785, DUS2, UBAC1, TIMM8B, EXOC6B, NOTCH2NLA, CDK5RAP1, SLC26A7, NCBP2, MED24, SRRT, RPS19BP1, DBF4B, PABIR3,
SPRY4, KIFBP, TMEM94, ZGRF1, RBM4, METTL2A, YPEL4, TTF1, EGR4, WASHC3, PLAA, IER2, MRPS33, RPSA, SRGAP3, DHRS1, C6orf52, KATNBL1, RTRAF, KICS2, TMSB4X, TMEM97, NIFK, LYAR, SEC13,
ABHD17A, PACRGL, NDUFB6, MCM6, RPN1, SUPT16H, LTN1, PELI1, RBM3, TVP23C-CDRT4, SARNP, ATG4B, ADPRS, CTNND1, BTN2A3P, MYL6B, PCSK9, TMEM147, TMEM53, TXNL4A, ATP6V0A1, CRLS1, BTBD9, MRPL45P2, ZNF540,
RBM6, TBCC, LOC647323, BAZ2B, SETD7, TMED2, CDC42, MRPL47, H4C8, LOC100505681, CHST11, NKAPP1, SKAP2, MED6, PA2G4, KIF15, CDCA5, AKAP8, ATPAF2, TEKT3, RBX1, LMAN2L, GART, WDR45B, RAB21,
DNTTIP1, SBDS, ZNF155, TMEM232, RDH13, IDS, FAM124B, EIF1AD, MTCH2, TMEM156, PPP2R2A, ANP32B, POLD2, MTHFD1, LOC152217, TTC28-AS1, SDF2, MIR3178, NAA38, AARS2, STX7, ZNF714, FOXL2, CDKAL1, SNRPD2,
BIN3, ANGEL2, POLR2C, TAMM41, AP2B1, ZNF225, UTP6, CLK1, POLR1H, HGS, ZNF211, RNF216P1, ZNF800, ZNF394, NDUFB7, SNHG10, SEC22B, TRPS1, FBXO28, FAM50A, LIAS, PTPN22, SLC7A11, ZNF429, KLC1,
GGCT, SH3BGRL3, DNAJB8, CMBL, DCP1B, TNFRSF21, PGGT1B, ZNF799, HERPUD2, CSTF1, ERVFRD-1, POC1B-GALNT4, TSPAN32, PNPLA2, FAM216A, UBE2V1, TBCEL, NSUN5, ARHGAP19, TMA7, ZNF543, LOC401397, ZNF791, FBXW9, SCHIP1,
LOC401980, ZNF23, GADD45B, SEC14L1, STAG3L4, DHX38, RNF168, CCNB1IP1, ACTR3B, TIPRL, BUB1B, SPRTN, ARF1, ELOVL5, PHB2, RPS7, ZNF876P, NUP98, KIF7, TUBAL3, BORCS5, SACM1L, OXNAD1, LARP7, THAP1,
ACTL6A, SPRYD4, NFE2L2, SSU72, LOC100507066, RHOB, ANTXR2, GDAP2, U2AF1, C9orf72, SF3A1, ZNF83, CREBL2, LRRC49, MECR, SNHG9, SMCO1, SNX17, CD33, HIRIP3, VPS25, LOC729852, TMEM41B, KRT39, KDM1A,
GTF2H1, ZNF426, NAA11, COLGALT2, ZNF670, CSNK1G1, PAF1, ZNF774, PTPRU, VPS35L, LOC100271836, MTMR9, LOC100506023, GATAD2A, LOC653653, PSMC3IP, CRYM, MED9, AMZ2, UBE2W, SIRT6, MRPS7, PSMD8, NR2C1, PPP1CB,
CEP78, PARPBP, ZNF586, RCHY1, NSMCE1, MIGA1, HSF2BP, MAF, USP35, CCDC13, LOC541471, FIZ1, BTN2A1, ZCCHC8, CNPY2, PRKAB1, SS18L2, HTR3A, BCAS2, QSOX2, LOC731779, RPS6KB2, VRK3, ABT1, AGTPBP1,
XRCC1, ZNF559, C11orf24, H2AC8, PDCL, ZBED8L, LOC729506, TK1, FAHD2B, WASHC2C, PSMA5, GLB1, CIAO1, LSM4, P2RY14, TNFRSF19, IFT122, TCAIM, CLCC1, PIERCE2, C2CD5, DCDC1, DGCR6L, SREK1, LOC441242,
MFN1, TBC1D12, MUL1, MRPL40, KLHL4, ZBTB3, SPHK2, RNF122, CCDC51, NOP58, MYO19, CDK11B, ZFAND2B, IKZF5, RPAP3, SRRM2, ADGRD1, DDIT4, FKBP15, RIF1, CHEK2, CXorf58, MTG2, TRIAP1, TSC2,
TPPP2, AZIN1, DIAPH1, E4F1, FBXL9P, RTN3, SPATA7, BECN1, RPL26, GAK, CCDC169, CLPP, SLC30A5, IFNGR1, ARV1, EXTL2, GUF1, SUMO1P1, TYW1, SPCS2, ZNF331, STEEP1, ZNF304, GPHRB, TOMM20,
C18orf32, SCN2A, PIGF, UBQLN3, ZFP36L2, RANBP10, CRIPT, MTX2, ZNF326, CARNMT1, H2BC21, CDK5R2, FASTKD1, MRPS11, ZNF587, CCDC159, RAB1A, MIR4522, LOC100287559, SLC25A44, COX7B, WIZ, CSAG1, KLF6, KYAT3,
AP5Z1, MYSM1, LOC100505894, NECAP1, C2orf69, C1orf35, DDX55, VTN, SNX19, TRAPPC10, LARP4, MSL3B, H2BC18, BAK1, ZNF564, CEP97, LOC728613, DNAI3, RPL24, ATP6V0B, ISCU, LOC100287042, RAB11A, UBASH3A, ZNF285,
MRE11, ERP44, WRAP73, PPP6C, PILRB, KIFAP3, RMDN3, ZC3H18, ESS2, SRRD, DCAF11, CAMLG, RPS3, DYNC1H1, ZNF653, GGCX, SKIL, STK11IP, SNRPA, SSMEM1, OR5T1, MAPK14, MED8, SF3A3, BEX5,
IKBKB, SIKE1, KTI12, LOC100131320, ZNF766, LINC00471, TIAL1, LOC152225, MAPRE1, NUP54, CLEC16A, MIF4GD, TAF1D, MRPS16, TTC32, GPS2, FNBP4, SLC25A5-AS1, DDX20, WDR6, PGBD4, FAHD2A, ZNF816-ZNF321P, ODR4, HCFC1R1,
EYA3, PSPH, GABARAP, B3GNT6, UBL3, LGALS12, PIH1D1, LTV1, BBS4, SH2D2A, ZSCAN12, TERF2, MCM2, TCHP, SC5D, EIF3K, SLC35B4, UBE2N, PARP2, WDTC1, RSRC2, NECTIN2, SDE2, IL33R, ARF5,
SCAMP2, GRPR, ABITRAM, NGLY1, ZNF669, DEPDC1B, LSG1, TMEM230, HNRNPH2, HIKESHI, VAV1, LOC100272228, SEC23A, LOC387723, SPOP, ACAD9, LOC652276, NRIP3, ATG5, TMEM208, CUEDC2, RPL38, MRPL13, LOC100505715, RCC1L,
GORASP1, NIPBL, WDR48, CETN3, FAU, CHCHD5, TXLNG, MIR1539, HSPA9, PHOSPHO2-KLHL23, BCL2L2-PABPN1, FCRLA, TMEM175, GYPE, DESI2, RPS26, BCL6, MIR1908, LOC400752, VCP, CPD, MON1B, FKBPL, ERCC6L2, CUL7,
EIF3M, EOLA1, VTRNA1-2, GK5, KHDC4, NIPAL3, TOMM5, GLIPR1, H3C13, LAMP2, POM121C, CHMP1B, VPS53, PIK3R4, PDIA6, MRPL45, CXCL8, MIR4453, ALKBH2, STMN1, AIMP2, FBXO33, NDUFAF7, IRAG1-AS1, AARS1,
MYDGF, TRAIP, FCSK, TARBP2, TM9SF1, DYNC2I2, SERPINF1, ACAA1, QTRT2, SUB1, PPARD, CIB1, LOC148189, PCLAF, GEMIN6, CDC27, STAT2, MIR639, PLA2G15, GOSR1, GOLPH3, GRN, LOC729234, TRNT1, APOBEC3B,
ATG16L1, MRPL12, SPTA1, MARCHF5, CSF2RB, ERI1, LRRCC1, ZC3H10, CASS4, ATP5PD, PPP2CA, BKGD, VRK1, MAF1, COA1, STAMBP, USP3, CEP164, TTPAL, LOC442132, PPAN-P2RY11, FOXL2NB, UBE2H, RRP12, TIGD7,
CPNE1, NPRL2, CEP120, UPRT, POLR1F, SIRT4, ZNF121, SAR1A, ZNHIT3, ZNF449, CRELD1, LOC100270804, PIGG, NOA1, TSNAX-DISC1, MZT2B, EAPP, ZC3HAV1, RPL36AL, MBLAC2, SOSTDC1, USP8, HIBADH, DDX18, TUBE1,
PUS3, LRRC40, POLK, TNFAIP6, EGF, ZSCAN32, TROAP, ACOT8, OR51B5, NSMCE2, COX6B1, DEPDC4, LMO4, ZNG1C, C1GALT1C1, CHUK, RPS27, LINC00921, RHCE, OPN4, SSBP2, FNIP1, ZNF417, PSMB4, BUB3,
NTHL1, CCDC8, RNF216, TMEM51, CCDC15, TPD52L2, OS9, LRSAM1, SCNM1, ZNF837, GTF2H3, HIPK1, PPP1R15A, ZNF207, RNF26, RANBP6, RTF2, SDHD, RABL3, SNAP25, POFUT2, WDHD1, DKKL1, ZBTB48, RNF19A,
ACO2, POC1A, LOC100507462, PRPF38B, KDM5A, MAGED1, CGB2, DCAF16, AMD1, SEC63, OSBPL11, UBR1, HMOX2, RCC1, PMM2, SELENOS, SNHG15, SRP14, BEX2, THAP6, RELT, CATSPERG, CSRNP2, DTWD2, KCTD5,
BBS5, ZNF273, ABCG1, SRSF5, APOO, VMA12, MIR4738, TOMM34, TIMP1, DGUOK, FAM162A, POLD3, AGGF1, IFT140, TMEM179B, UBE2O, P4HTM, SMARCA5, C1D, MMUT, GNL3, ZBTB21, ZNF711, PEX11B, LOC100302650,
TTC5, JUNB, GPSM1, CD63, LARS1, MRPL21, NFS1, ZNF33B, AUP1, MRPS21, CFP, HTATSF1, ZNF335, BUD31, PIK3IP1, OARD1, PRKAG1, TMEM250, TVP23C, CYP51A1, XAB2, ZNF37BP, ZNF576, NEU3, EXOC1,
RPRD1B, ZNF781, HES1, CARD6, ABCB8, NUP205, IL10RA, MTRES1, NIPA2, LOC283335, ACTR6, HDAC8, TJAP1, GATC, HYAL3, FBXL18, NHP2, ZBTB49, SOCS4, LOC100288069, WARS2, CEBPZ, ZER1, NAT14, SETDB1,
LCMT1, GTF2B, EPN1, RAP1B, BTN3A3, TTBK1, ORC3, METTL15, ZNF552, RPL14, MIR194-1, DGAT1, MIR4706, PIGU, HLF, NTMT1, FOSL1, POLR3D, YME1L1, SNHG11, IARS1, TPI1P2, LOC643770, LUZP1, SNIP1,
LAS1L, SRSF11, SUOX, AKT2, POLR1E, TCF7L2, ADAM10, CSTF2, SULT4A1, FAM149B1, HNRNPH1, FBXO34, SLC25A32, GCAT, PDHA1, CCDC32, CYTIP, DNAJB6, MLF1, EP400, COPS4, CCNB1, CIAPIN1, SLC45A4, RCE1,
CCDC163, LDAH, SASS6, LOC100506178, PMFBP1, MRPS18C, NDUFB9, NAA80, ZBTB17, SUMO1, CIMAP1C, CLK4, POP4, ZSCAN30, FASTKD3, WASHC5, TUBB2A, MIR3175, ZNF548, C9orf78, RPL23, TTC1, CTNNBL1, CFAP36, CCT6B,
SYS1, PSMC1, C6orf89, ATP5PO, SOX4, TBC1D23, ABI1, PSD4, PARN, CD74, RNF7, ACOT13, SKIC8, PEX14, MCM8, ZSCAN21, PMVK, ZNF222, PAK1IP1, UQCRB, DYNLT2, LOC149086, LOC253039, GBF1, KBTBD6,
LOC494558, CAVIN2, GTF2F2, FBXW2, RBMXL1, GPALPP1, BACC1, CR1L, MMACHC, CCDC117, ADAR, UBAP1, DRGX, CLASP2, ATF1, SF3B5, HAUS2, N4BP2L2, RPL10, PPOX, XPC, DOLPP1, ASL, ZNF490, SLC38A2,
CIAO2A, COPB1, EDEM2, NDUFA7, NDOR1, SRP72, UCHL5, NAT8B, HBD, GPATCH2L, TRUB1, CCDC150, OSGEP, SURF2, SYS1-DBNDD2, NADK2, SEPHS2, RNU11, G0S2, MIPEP, FKBP1A-SDCBP2, RBM42, MRPL19, SKP2, KIF11,
ABCA8, RNASEH1-DT, SLC30A6, TRIM4, IQCC, LEO1, SAXO2, SWT1, TMEM203, XBP1, SKP1, ERMARD, RBAK, RRS1, DNAJC1, ZNF600, PRAME, FBL, NPM3, NSL1, ZSWIM1, ELMO1, BNIP3L, LTAP1, MTBP,
HPS5, CKAP2L, ZNF778, KRABD1, SNAR-G2, HSD17B7P2, SDHC, FOXRED1, MED30, DAAM1, SRP19, LSM10, C3AR1, PCNA, CD46, SLC35F5, SEC31A, IQGAP3, TRA2A, ATP5MK, LNX1, CDK12, TMX2-CTNND1, FILIP1, GTPBP10,
ABHD2, MKRN1, MSANTD2, PTPN11, PDCD2, ZNF224, YIPF5, VTA1, CDK11A, KCNC3, NDUFAF6, ACTN1, PAAF1, LOC100289361, GET1, PSMC4, UQCRQ, TSG101, ECSIT, GDPD1, YIPF2, ESPL1, RRM1, CSNK1D, TMEM9,
UBALD1, LRRC8A, CRK, HNRNPF, HEMK1, ZNF25, NCOA3, CWF19L1, ZNF542P, WDR53, RARS2, HSPE1, RANGAP1, TBCCD1, ZNF675, THAP7-AS1, TMEM129, ZNF229, PRUNE1, TUBGCP6, ALKBH7, PAN2, LDLR, UBB, VMO1,
RDH14, NCEH1, CHGB, CHMP3, TMEM8B, SLAMF7, ZNF230, TSFM, PDCD10, ZNF197, FDPS, SYF2, GRWD1, UBE2V2, NCKAP1L, ADIPOR1, KLHL18, TXLNA, LOC148413, ZNF321P, SNAPC5, GALE, MRPS30, RRP1, ZNF776,
STMN4, LRRC57, KIF9, ZNF430, MOSPD2, HAUS8, REL-DT, CSRP1, COQ10B, CYP17A1, AFG2B, EIF3E, OVCA2, CFL1, NIF3L1, RHOBTB3, ZFYVE27, RPL36A-HNRNPH2, ATM, EFL1, CPEB3, RPS9, NCSTN, WDR27, AOPEP,
RBPJ, PSMD11, BTF3, ANAPC11, MKRN2, MCRIP1, NAP1L4, BRF2, GUK1, ZNF419, HILPDA, ATP1A1, THAP10, VPS4B, SCG2, DHX8, YTHDC2, AREL1, RER1, GBP2, PNKD, LOC100505783, ZNF324B, CDC37L1, NANP,
ZNF180, ZNF519, RPUSD2, FBXO24, AP1G1, DDIAS, COA4, SNHG20, OTUB2, UBR7, NDUFAF1, CD3D, TMEM234, ZNG1E, WRAP53, MRPS10, H2AC4, INTS7, CCDC7, SDHB, XPO4, SLC66A2, EARS2, CALHM5, MIR155,
GPAM, FADS1, WDR18, IPPK, TAF13, ARHGAP19-SLIT1, TAPT1-AS1, IMP3, FCGR2A, AHCYL1, RNMT, EID1, MRPS15, MAK16, ATL2, LOC100499227, B3GAT3, KRT8, TYW1B, MED17, TIMM29, ZNF112, XRRA1, OPA3, LYSMD3,
TYW2, ZNF627, SNRNP40, ZNF680, MIR3180-5, IPO7, CYB5R5, ORMDL3, CCDC86, IER5, ARL4D, SYT11, BUD23, CYB5B, PHKG2, LOC100190939, LOC157381, IFRD2, AFMID, PIGL, TTC21A, TMEM214, KAT8, TUT1, RAD51C,
UBE2B, TUBA1A, CATSPER2P1, SPATA41, GPX4, XRCC4, APMAP, SCAND2P, ZNF641, TMEM33, RPL22L1, TXNIP, LOC100506668, PTPN23, MRPL37, ZNF883, TRIP6, ZNF136, ARHGDIB, DYNLT3, LMBR1L, ZNF767P, TOMM7, ZNF684, H3-3B,
ULBP2, WDR3, COG8, PPP1R8, PNMA8A, MRPL46, LOC389705, ABI3BP, RPL5, KXD1, LRRC14, BFAR, SGF29, GEMIN8P4, PPM1K, METTL14, APLP2, GUSBP11, TMEM167B, ZNF816, OGFOD1, NKIRAS1, KIF18A, PFAS, APH1A,
WFDC3, IFTAP, ELP3, APBB3, CWC25, CCP110, TNPO3, RPL9, NSUN6, H4C5, POLA1, SNHG7, TMEM222, SAMD9, RBM19, ZNF324, FAM220A, IL20RB, TVP23B, ATP5MJ, LOC100505633, FAM8A1, SCD, CCT4, CCDC22,
MAP1LC3B, BBX, ATF6, C6orf120, MRPS12, CLN5, KIAA0408, PRECSIT, SNAR-G1, ERF, NOLC1, LONP2, LOC100132356, ZSWIM7, PTCD2, LOC100129196, LOC150197, ZNF286A, PNPO, ZNF681, ZNF566, ZNF582, UMPS, MORC1, DAP,
NSRP1, SPI1, NXF1, TBCE, NELFA, SNHG8, SELPLG, NUBPL, DBT, FTH1, NAPB, ZNF527, CCND1, RAD21, MANBAL, USP2, SSR1, MAFF, DDX50, COX14, NOC4L, APEX1, AURKC, RRP8, RNF41,
PRPF6, DNAJC25-GNG10, DCAF1, TATDN3, CUTA, LOC100288842, OGFOD2, ZNF569, MRPL50, RBM12, DCAF4, EFCAB11, TCN1, LOC338739, KIF20B, SHCBP1, RANBP2, GAS5, DUSP11, PLAAT3, ZNF92, ZNF75A, SLC25A53, MTX1, MAN1B1,
TATDN1, DNAJC2, EXD2, TAF1A, CCPG1, ZDHHC4, MIR1208, ABHD8, EXOSC4, CFAP119, ZNF493, NCK1, NDUFA10, LOC100289341, INTS10, EIF2B1, AQR, CYSTM1, ATP5ME, HSPE1-MOB4, DLD, ALDOC, REXO2, C8orf82, TRIM23,
RBM7, CIRBP, OTUD3, LOC440925, LOC388553, HMGXB3, NDUFA5, COMMD2, CGA, NCAPH2, TOP3A, BDNF-AS, OSBP, ALG10B, ZNF354B, JUND, PDIA4, FYCO1, ENY2, LOC728190, TMX2, RBM48, ATG2B, MCTS1, CHKA,
RBMS2, EIF2B4, PSMB6, CENPL, TNFRSF10B, SPRY1, VPS51, USP36, ZNF44, EIF2S2, SNRPB2, MBTPS2, SEC22A, CHD6, DCPH1, ZNF271P, NR1H2, IPO4, VPS33B, GTSE1-DT, GRAMD2B, ERGIC2, MIR570, RTN4, ATP10D,
CDC37, AGPAT4, ECD, LOC100128098, BIRC3, P2RX1, NSMF, GABPB2, LOC100125556, MLF2, TMEM167A, MIR4757, MIR4435-2, ANKZF1, NFKBIZ, TIMM10B, COPE, CGB1, CIRSR, NDUFA2, CYTOR, SCAMP3, PNPT1, RPL29, SCRN3,
ENTR1, EOLA2, ATXN1L, ZNF257, FNTB, ZC3H11A, WDR25, MDM4, MIR3655, EIPR1, CCND2, TCEAL9, MRPS27, HEMGN, GPHRA, LSM3, EEF1B2, IMMP1L, PSMA2, SCLY, GBA1, CRTC2, CAMK2N1, MFAP1, ZNF502,
MRPL49, COXFA4L2, ARFGAP1, SNU13, TSLIG2, CWF19L2, E2F4, GIMAP2, ELP4, NDEL1, SLC7A5P1, RSL24D1, CCAR2, ADNP2, LRRC59, ATP6V1E1, GNB1, ERP29, HNRNPLL, IGHMBP2, MARCHF3, OST4, CINP, ZNF175, METTL25,
GFM2, ATF7IP2, IMPDH2, LINC00115, PRPSAP2, UBE2A, MED18, RNF181, ZMPSTE24, YRDC, PITPNA, TMEM128, LRRTM2, RSL1D1, RPS28, ZNF501, API5, SYMPK, LOC100506844, ZFAND5, PIM2, TUFM, ZNF177, JMY, NPHP1,
TRAPPC4, RMDN1, MIR632, ZKSCAN1, CBR4, THYN1, SGTA, TAF10, ALG14, CIAO3, HIGD1A, PDP1, DXO, SERINC3, ZNF277, TMED7-TICAM2, SLC35E3, EMG1, DNAJC14, RB1, FDXACB1, DENND6A, LEMD3, KLHDC4, NR2C2AP,
ZFYVE1, GAPDHS, TINF2, CCDC169-SOHLH2, KLHDC3, ACAP2, UNC50, ZFAND2A, CLINT1, BBS7, TMEM198, AZI2, LYSMD1, RUNDC3A, BYSL, ZNF611, PNRC1, ZNF143, ZFYVE26, PRPS1, MIB2, HMG20A, ZNF333, DNAJA3, CREB1,
DDX19A, TAPT1, AKAP17A, GOLGA1, LY96, ESF1, DDRGK1, TOR1B, NDUFS5, WDR7, KLHL28, GID4, NARS2, IKBKG, COPS5, KPTN, CCRL2, NUFIP1, TEKT4P2, LCA5, ZNF138, CYB5R4, TAF7, NAPA, EMC10,
ARMCX3, TOX4, RPS24, APTX, YJU2B, SMARCD2, NIBAN1, RAD51AP2, NBPF10, OAT, SRRM1, DIAPH3, BCL2L2, GTSE1, ERICH1, COQ5, MIR3917, MARK3, CREBZF, EIF3I, RPL41, TSEN34, AHI1, HSPA13, TMEM51-AS1,
RNF4, H2AC11, RIPK2, FKBP1A, ACAD10, FER, DPAGT1, CLUL1, TRAPPC2B, H2AC15, COQ8B, KYAT1, GLO1, HSPA1L, LOC100505676, PEX10, INTS14, B9D1, THOC5, ATG10, SRF, ZNF585B, NOP9, RPS19, POLR2B,
TFG, SNRNP70, KLHL2, MBIP, AURKAIP1, IDH3B, MTF1, RPL12, ZNF562, DTL, POC5, VTRNA1-3, TP53RK, TIPIN, NR4A3, COX7C, LYZ, CALR3, SARAF, ERCC5, DNAJC24, MRPS17, MTO1, COX10, NEK2,
TCEA1, ST7-AS1, TMED9, AP2S1, PSKH1, MTERF1, KIF24, SLC75A1, P2RX7, HM13, METTL2B, HAX1, DUSP5, INTS9, EHD1, SKIDA1, SPTLC1, MRPS26, RNF146, LOH12CR2, OR52E2, TMED7, ANGEL1, WSB1, SLC38A10,
RNFT2, ZNF79, OSER1, TPX2, GTF2A2, MDP1, ZNF875, ZNF589, ZNF264, RBM18, HMMR, CCDC25, FCF1, SLC2A12, SRSF7, NOP53, CLIC2, LOC388796, USE1, NPHP4, GANAB, PROKR1, NUS1, APPBP2, APLNR,
MPZL3, COQ2, KCNK5, NOSIP, PDIA3, SEPTIN7P2, VTRNA2-1, SMARCAL1, DSN1, ZDHHC3, PDE4A, LINC00221, PIK3CG, DOK2, ZBTB40, TMF1, PXMP4, TRMT10C, KRR1, OGT, SDR39U1, TRMT2A, FANCD2, WWOX, NUP188,
LZTFL1, KPNA6, C12orf43, RNF141, MRPL20, TCTA, PROS1, BTD, RSBN1, RAB30, ZNF749, ZFPL1, LOC100507424, GON7, UBXN4, MED21, ZWINT, SIGLEC12, COQ9, SRGN, MED27, RPS6, ATP5IF1, GOT1, SELENOF,
HELB, CEP295, GPCPD1, LOC283922, COQ10A, STAR, CBX3, FIBP, ZNF266, C19orf53, FSCN1, RRP36, IDH3G, TRMT61B, COX5A, MRPL52, WASF1, ZNF37A, HSP90AB1, TADA1, SEC62, ZNF670-ZNF695, PSMC3, TRMT61A, NDC1,
POC1B, VCPKMT, GEM, RPA2, ARFIP2, LOC100129518, UQCRFS1, RECQL5, XRCC6, C11orf58, SRSF4, LOC100507250, NUP133, GTPBP3, CTDSPL2, PROSER1, RBAK-RBAKDN, CECR2, XRN1, CAMP, RNASEH2A, CUL4B, RPLP0, EPCIP-AS1, TPRKB,
NKAP, CTIF, KIF22, UROD, FKBP7, DARS2, TMEM101, ATG13, GINS4, RPL35A, ISG20, LRRC8B, DGCR6, C5orf15, BSDC1, IFI27, LOC257358, SLC3A2, CCM2, DHX33, RPS13, PMPCA, ZNF626, BCKDHB, ZFAT

Gene set: ATF1 K562 hg19
